Pathway: Aurora B signaling
Species: Mus musculus
Database: NCI-Nature Pathway Interaction Database, Enrichment Map gene sets
Note: members projected from human orthologs

Genes (36):
- Aurka (aurora kinase A)
- Aurkb (aurora kinase B)
- Birc5 (baculoviral IAP repeat-containing 5)
- Bub1 (BUB1, mitotic checkpoint serine/threonine kinase)
- Cbx5 (chromobox 5)
- Cdca8 (cell division cycle associated 8)
- Cenpa (centromere protein A)
- Cul3 (cullin 3)
- Des (desmin)
- Evi5 (ecotropic viral integration site 5)
- Incenp (inner centromere protein)
- Kif20a (kinesin family member 20A)
- Kif23 (kinesin family member 23)
- Kif2c (kinesin family member 2C)
- Klhl13 (kelch-like 13)
- Klhl9 (kelch-like 9)
- Mylk (myosin, light polypeptide kinase)
- Ncapd2 (non-SMC condensin I complex, subunit D2)
- Ncaph (non-SMC condensin I complex, subunit H)
- Ndc80 (NDC80 kinetochore complex component)
- Npm1 (nucleophosmin 1)
- Nsun2 (NOL1/NOP2/Sun domain family member 2)
- Pebp1 (phosphatidylethanolamine binding protein 1)
- Ppp1cc (protein phosphatase 1 catalytic subunit gamma)
- Ppp2r5d (protein phosphatase 2, regulatory subunit B', delta)
- Psma3 (proteasome subunit alpha 3)
- Racgap1 (Rac GTPase-activating protein 1)
- Rasa1 (RAS p21 protein activator 1)
- Rhoa (ras homolog family member A)
- Septin1 (septin 1)
- Sgo1 (shugoshin 1)
- Smc2 (structural maintenance of chromosomes 2)
- Smc4 (structural maintenance of chromosomes 4)
- Stmn1 (stathmin 1)
- Tacc1 (transforming, acidic coiled-coil containing protein 1)
- Vim (vimentin)
